Gene list: ARCHS4 Kinases Coexp
Species: Homo sapiens
Database: Enrichr library Enrichr Libraries Most Popular Genes
Set type: genes that appear most often in gene set libraries or data types
Resource: http://amp.pharm.mssm.edu/Enrichr

Genes (110):
- CLSTN1 (calsyntenin 1)
- TCIRG1 (T cell immune regulator 1, ATPase H+ transporting V0 subunit a3)
- UPF1 (UPF1 RNA helicase and ATPase)
- CDC42SE1 (CDC42 small effector 1)
- RAPGEF1 (Rap guanine nucleotide exchange factor 1)
- PIK3CD (phosphatidylinositol-4,5-bisphosphate 3-kinase catalytic subunit delta)
- AKNA (AT-hook transcription factor)
- NDRG4 (NDRG family member 4)
- NACC1 (nucleus accumbens associated 1)
- PARVG (parvin gamma)
- DOCK8 (dedicator of cytokinesis 8)
- NBEAL2 (neurobeachin like 2)
- OGFR (opioid growth factor receptor)
- GRK6 (G protein-coupled receptor kinase 6)
- LRCH4 (leucine rich repeats and calponin homology domain containing 4)
- HCLS1 (hematopoietic cell-specific Lyn substrate 1)
- ADGRE5 (adhesion G protein-coupled receptor E5)
- GNB2 (G protein subunit beta 2)
- INTS1 (integrator complex subunit 1)
- ANAPC2 (anaphase promoting complex subunit 2)
- EML3 (EMAP like 3)
- STAT6 (signal transducer and activator of transcription 6)
- ARHGAP45 (Rho GTPase activating protein 45)
- SEPTIN3 (septin 3)
- DNAJC6 (DnaJ heat shock protein family (Hsp40) member C6)
- RPS6KA1 (ribosomal protein S6 kinase A1)
- PPP6R1 (protein phosphatase 6 regulatory subunit 1)
- LYN (LYN proto-oncogene, Src family tyrosine kinase)
- APBB1IP (amyloid beta precursor protein binding family B member 1 interacting protein)
- DOCK2 (dedicator of cytokinesis 2)
- ARHGAP4 (Rho GTPase activating protein 4)
- KDM5C (lysine demethylase 5C)
- SSH2 (slingshot protein phosphatase 2)
- MINK1 (misshapen like kinase 1)
- CYTH1 (cytohesin 1)
- IL17RA (interleukin 17 receptor A)
- MYO1G (myosin IG)
- TLN1 (talin 1)
- EFHD2 (EF-hand domain family member D2)
- ATXN7L3 (ataxin 7 like 3)
- SUN2 (Sad1 and UNC84 domain containing 2)
- VASP (vasodilator stimulated phosphoprotein)
- GPSM3 (G protein signaling modulator 3)
- SCAF1 (SR-related CTD associated factor 1)
- TAOK2 (TAO kinase 2)
- MCL1 (MCL1 apoptosis regulator, BCL2 family member)
- GMIP (GEM interacting protein)
- CCDC88B (coiled-coil and HOOK domain protein 88B)
- RAB6B (RAB6B, member RAS oncogene family)
- TRAPPC10 (trafficking protein particle complex subunit 10)
- SYN2 (synapsin II)
- FGD3 (FYVE, RhoGEF and PH domain containing 3)
- TYK2 (tyrosine kinase 2)
- ARAP1 (ArfGAP with RhoGAP domain, ankyrin repeat and PH domain 1)
- MAP1A (microtubule associated protein 1A)
- FMNL1 (formin like 1)
- HLA-B (major histocompatibility complex, class I, B)
- TGFB1 (transforming growth factor beta 1)
- THEMIS2 (thymocyte selection associated family member 2)
- ARRB2 (arrestin beta 2)
- NCKAP1L (NCK associated protein 1 like)
- WAS (WASP actin nucleation promoting factor)
- ARHGAP9 (Rho GTPase activating protein 9)
- DENND4B (DENN domain containing 4B)
- RNPEPL1 (arginyl aminopeptidase like 1)
- INPPL1 (inositol polyphosphate phosphatase like 1)
- FBRS (fibrosin)
- GNAI2 (G protein subunit alpha i2)
- CSK (C-terminal Src kinase)
- SBF1 (SET binding factor 1)
- DNM2 (dynamin 2)
- SMAP2 (small ArfGAP2)
- TMOD2 (tropomodulin 2)
- PCNX3 (pecanex 3)
- TNFRSF14 (TNF receptor superfamily member 14)
- ATP2B2 (ATPase plasma membrane Ca2+ transporting 2)
- STXBP2 (syntaxin binding protein 2)
- ARHGEF1 (Rho guanine nucleotide exchange factor 1)
- LCP1 (lymphocyte cytosolic protein 1)
- GDI1 (GDP dissociation inhibitor 1)
- SH3BP1 (SH3 domain binding protein 1)
- SBNO2 (strawberry notch homolog 2)
- KLF13 (KLF transcription factor 13)
- GNAO1 (G protein subunit alpha o1)
- PRRC2A (proline rich coiled-coil 2A)
- WIPF1 (WAS/WASL interacting protein family member 1)
- CTDSP1 (CTD small phosphatase 1)
- EHBP1L1 (EH domain binding protein 1 like 1)
- HLA-E (major histocompatibility complex, class I, E)
- CLUH (CLUH binding protein of NUMT mRNA)
- PPP1R18 (protein phosphatase 1 regulatory subunit 18)
- SCRIB (scribble planar cell polarity protein)
- RASSF5 (Ras association domain family member 5)
- ARHGAP27 (Rho GTPase activating protein 27)
- PPP1R9B (protein phosphatase 1 regulatory subunit 9B)
- ADCY7 (adenylate cyclase 7)
- SPTAN1 (spectrin alpha, non-erythrocytic 1)
- PTPRJ (protein tyrosine phosphatase receptor type J)
- ARHGAP30 (Rho GTPase activating protein 30)
- LAPTM5 (lysosomal protein transmembrane 5)
- KIF1A (kinesin family member 1A)
- GRK2 (G protein-coupled receptor kinase 2)
- RIPOR2 (RHO family interacting cell polarization regulator 2)
- CTSS (cathepsin S)
- NCF2 (neutrophil cytosolic factor 2)
- PPP2R2C (protein phosphatase 2 regulatory subunit Bgamma)
- PLCB2 (phospholipase C beta 2)
- MYO9B (myosin IXB)
- PACS1 (phosphofurin acidic cluster sorting protein 1)
- ZBTB7B (zinc finger and BTB domain containing 7B)
